# estrogen 2-hydroxylase activity

Organism: Macaca mulatta
Source: Gene Ontology annotations
Aspect: molecular function
Evidence codes: IEA electronic annotation; ISS sequence or structural similarity

Catalysis of the reaction: estrogen + reduced [NADPH--hemoprotein reductase] + O2 = 2-hydroxyestrogen + H+ + H2O + oxidized [NADPH--hemoprotein reductase].

Genes annotated directly (4):
- CYP1A2 (cytochrome P450 family 1 subfamily A member 2): enables, IEA
- CYP3A4 (cytochrome P450 3A64): enables, IEA
- CYP1A1 (cytochrome P450 family 1 subfamily A member 1): enables, IEA; ISS
- CYP3A43 (cytochrome P450 family 3 subfamily A member 43): enables, IEA

Identifier: GO:0101021
Synonyms: oestrogen 2-hydroxylase activity
Parent terms: is a steroid hydroxylase activity; is a oxidoreductase activity, acting on paired donors, with incorporation or reduction of molecular oxygen, reduced flavin or flavoprotein as one donor, and incorporation of one atom of oxygen
